Set: GOBP_REGULATION_OF_XENOPHAGY
Species: Homo sapiens
Database: MSigDB 2026.2.Hs, GO biological process
Description: regulation of xenophagy
Exact source: GO:1904415

Members (9):
- LRSAM1 (leucine rich repeat and sterile alpha motif containing 1)
- FBXO2 (F-box protein 2)
- RBX1 (ring-box 1)
- IRGM (immunity related GTPase M)
- SKP1 (S-phase kinase associated protein 1)
- OPTN (optineurin)
- RNF31 (ring finger protein 31)
- CUL1 (cullin 1)
- TBK1 (TANK binding kinase 1)
